Organism: Homo sapiens
Source: Alliance of Genome Resources disease annotations
Evidence codes: IAGP association of genotype and phenotype; IEA electronic annotation

Associated genes (1):
- CHRND (cholinergic receptor nicotinic delta subunit): implicated via orthology, IEA based on Chrnd (Mmu) | implicated, IAGP

Disease: congenital myasthenic syndrome 3A
A congenital myasthenic syndrome characterized by autosomal dominant inheritance of postsynaptic neuromuscular junction defects resulting in prolonged synaptic currents and early-onset progressive muscle weakness that has material basis in heterozygous mutation in the CHRND gene on chromosome 2q37.
Identifier: DOID:0110666
Synonyms: CMS3A; congenital myasthenic syndrome 3A, slow-channel
Parent terms: is a autosomal dominant disease; is a congenital myasthenic syndrome
